Organism: Homo sapiens
Source: MSigDB 2026.2.Hs, KEGG legacy pathways

Members (47):
- ABCC8 (ATP binding cassette subfamily C member 8)
- ADIPOQ (adiponectin, C1Q and collagen domain containing)
- CACNA1A (calcium voltage-gated channel subunit alpha1 A)
- CACNA1B (calcium voltage-gated channel subunit alpha1 B)
- CACNA1C (calcium voltage-gated channel subunit alpha1 C)
- CACNA1D (calcium voltage-gated channel subunit alpha1 D)
- CACNA1E (calcium voltage-gated channel subunit alpha1 E)
- CACNA1G (calcium voltage-gated channel subunit alpha1 G)
- GCK (glucokinase)
- HK1 (hexokinase 1)
- HK2 (hexokinase 2)
- HK3 (hexokinase 3)
- IKBKB (inhibitor of nuclear factor kappa B kinase subunit beta)
- INS (insulin)
- INSR (insulin receptor)
- IRS1 (insulin receptor substrate 1)
- IRS2 (insulin receptor substrate 2)
- IRS4 (insulin receptor substrate 4)
- KCNJ11 (potassium inwardly rectifying channel subfamily J member 11)
- MAFA (MAF bZIP transcription factor A)
- MAPK1 (mitogen-activated protein kinase 1)
- MAPK10 (mitogen-activated protein kinase 10)
- MAPK3 (mitogen-activated protein kinase 3)
- MAPK8 (mitogen-activated protein kinase 8)
- MAPK9 (mitogen-activated protein kinase 9)
- MTOR (mechanistic target of rapamycin kinase)
- PDX1 (pancreatic and duodenal homeobox 1)
- PIK3CA (phosphatidylinositol-4,5-bisphosphate 3-kinase catalytic subunit alpha)
- PIK3CB (phosphatidylinositol-4,5-bisphosphate 3-kinase catalytic subunit beta)
- PIK3CD (phosphatidylinositol-4,5-bisphosphate 3-kinase catalytic subunit delta)
- PIK3CG (phosphatidylinositol-4,5-bisphosphate 3-kinase catalytic subunit gamma)
- PIK3R1 (phosphoinositide-3-kinase regulatory subunit 1)
- PIK3R2 (phosphoinositide-3-kinase regulatory subunit 2)
- PIK3R3 (phosphoinositide-3-kinase regulatory subunit 3)
- PIK3R5 (phosphoinositide-3-kinase regulatory subunit 5)
- PKLR (pyruvate kinase L/R)
- PKM (pyruvate kinase M1/2)
- PRKCD (protein kinase C delta)
- PRKCE (protein kinase C epsilon)
- PRKCZ (protein kinase C zeta)
- SLC2A2 (solute carrier family 2 member 2)
- SLC2A4 (solute carrier family 2 member 4)
- SOCS1 (suppressor of cytokine signaling 1)
- SOCS2 (suppressor of cytokine signaling 2)
- SOCS3 (suppressor of cytokine signaling 3)
- SOCS4 (suppressor of cytokine signaling 4)
- TNF (tumor necrosis factor)

Gene set: KEGG_TYPE_II_DIABETES_MELLITUS
Type II diabetes mellitus. Insulin resistance is strongly associated with type II diabetes. Diabetogenic factors including FFA, TNFalpha and cellular stress induce insulin resistance through inhibition of IRS1 functions. Serine/threonine phosphorylation, interaction with SOCS, regulation of the expression, modification of the cellular localization, and degradation represent the molecular mechanisms stimulated by them. Various kinases (ERK, JNK, IKKbeta, PKCzeta, PKCtheta and mTOR) are involved in this process. The development of type II diabetes requires impaired beta-cell function. Chronic hyperglycemia has been shown to induce multiple defects in beta-cells. Hyperglycemia has been proposed to lead to large amounts of reactive oxygen species (ROS) in beta-cells, with subsequent damage to cellular components including PDX-1. Loss of PDX-1, a critical regulator of insulin promoter activity, has also been proposed as an important mechanism leading to beta-cell dysfunction. Although there is little doubt as to the importance of genetic factors in type II diabetes, genetic analysis is difficult due to complex interaction among multiple susceptibility genes and between genetic and environmental factors. Genetic studies have therefore given very diverse results. Kir6.2 and IRS are two of the candidate genes. It is known that Kir6.2 and IRS play central roles in insulin secretion and insulin signal transmission, respectively.
Exact source: hsa04930
